# PD193697

Organism: Homo sapiens
Source: Probes & Drugs

Targets (6):
- PRE2: inhibitor; covalent
- PRE3: inhibitor; covalent; biochemical pActivity 5.61
- PSMB2 (proteasome 20S subunit beta 2): biochemical pActivity 5.84
- PSMB5 (proteasome 20S subunit beta 5): biochemical pActivity 8.15
- PSMB8 (proteasome 20S subunit beta 8): biochemical pActivity 7.73
- PUP1: inhibitor; covalent; biochemical pActivity 4.58
